Signature: Leukemia_Sanchez-Guijo08_14genes
Species: Homo sapiens
Database: GeneSigDB
Description: SuppTable2a Genes involved in proliferation/apoptosis 
Tissue: Leukemia
Study organism: Human
Platform: affy_U133A
Source paper: PMID 18722011, SuppTable2a1

Genes (14):
- BTG3 (BTG anti-proliferation factor 3)
- CAPN1 (calpain 1)
- CDC42 (cell division cycle 42)
- CTBP2 (C-terminal binding protein 2)
- CYLD (CYLD lysine 63 deubiquitinase)
- DDIT3 (DNA damage inducible transcript 3)
- GADD45B (growth arrest and DNA damage inducible beta)
- MAD2L1BP (MAD2L1 binding protein)
- NFKBIA (NFKB inhibitor alpha)
- PPP2CA (protein phosphatase 2 catalytic subunit alpha)
- RB1CC1 (RB1 inducible coiled-coil 1)
- RP11-512M8.5
- SON (SON DNA and RNA binding protein)
- TSPYL2 (TSPY like 2)
